Transcription factor: TOP1 (DNA topoisomerase I) (part 1 of 3)
Species: Homo sapiens
Database: TFLink, small- and large-scale evidence

Targets (8514):
AAAS AADAT AAGAB AAK1 AAMDC AANAT AAR2 AARS1 AARS2 AARSD1 AASDH AASDHPPT AATF ABCA3 ABCA4 ABCB10 ABCB8 ABCB9 ABCC1 ABCC10 ABCC2 ABCC3 ABCC4 ABCC5 ABCD3
ABCD4 ABCE1 ABCF1 ABCF2 ABCF3 ABHD10 ABHD11 ABHD12 ABHD13 ABHD14A ABHD14A-ACY1 ABHD14B ABHD17B ABHD18 ABHD2 ABHD3 ABHD5 ABI1 ABL2 ABLIM1 ABLIM3 ABR ABRACL ABRAXAS2 ABT1
ABTB1 ABTB2 ABTB3 ACAA1 ACAA2 ACACA ACAD10 ACAD11 ACAD8 ACADM ACADS ACADSB ACAP2 ACAP3 ACAT1 ACBD3 ACBD5 ACBD6 ACBD7 ACCS ACE ACIN1 ACKR2 ACMSD ACO1
ACOT11 ACOT13 ACOT7 ACOT8 ACOX1 ACOX2 ACOX3 ACP1 ACP2 ACP3 ACSF3 ACSL3 ACSL5 ACSL6 ACSS2 ACSS3 ACTB ACTG1 ACTL10 ACTN1 ACTR10 ACTR1B ACTR2 ACTR3 ACTR3B
ACTR6 ACTR8 ACVR1 ACVR1B ACVR2A ACVR2B ACVRL1 ACY1 ACY3 ACYP2 ADA ADAM10 ADAM11 ADAM15 ADAM22 ADAM9 ADAMTS15 ADAMTS6 ADAMTSL4 ADAMTSL5 ADAP1 ADAP2 ADAR ADARB1 ADAT2
ADCK1 ADCK2 ADCK5 ADCY7 ADD3 ADGRA2 ADGRA3 ADGRE3 ADGRE5 ADGRF1 ADGRF2P ADGRF3 ADGRG6 ADGRV1 ADH5 ADHFE1 ADIPOR2 ADISSP ADK ADM ADNP ADORA2A ADPGK ADPRH ADPRM
ADPRS ADRA2A ADRA2B ADRB1 ADRM1 ADSL AEBP2 AFAP1 AFDN AFF1 AFF4 AFG2A AFG2B AFG3L2 AFTPH AGA AGAP1 AGAP2 AGAP3 AGBL2 AGBL5 AGFG1 AGFG2 AGGF1 AGK
AGL AGO1 AGO2 AGO3 AGPAT3 AGPAT4 AGPS AGR2 AGTPBP1 AGTRAP AHCTF1 AHCY AHCYL1 AHCYL2 AHI1 AHNAK2 AHR AHSA1 AIDA AIF1L AIFM1 AIG1 AIMP1 AIMP2 AIP
AIPL1 AIRIM AJUBA AK2 AK4 AK5 AK6 AK7 AK8 AK9 AKAP1 AKAP10 AKAP19 AKAP3 AKAP7 AKAP8L AKAP9 AKIP1 AKIRIN1 AKNAD1 AKR1A1 AKR1D1 AKT1 AKTIP ALAD
ALAS1 ALCAM ALDH16A1 ALDH18A1 ALDH1A2 ALDH1L1 ALDH2 ALDH3A1 ALDH3A2 ALDH3B1 ALDH4A1 ALDH5A1 ALDH6A1 ALDH7A1 ALDH9A1 ALDOA ALDOC ALG1 ALG10 ALG10B ALG11 ALG13 ALG14 ALG2 ALG3
ALG5 ALG8 ALG9 ALKBH2 ALKBH3 ALKBH4 ALKBH5 ALKBH8 ALMS1 ALOX12B ALOX5 ALOXE3 ALPK2 ALPL ALS2 ALYREF AMACR AMBRA1 AMD1 AMDHD1 AMDHD2 AMER1 AMIGO2 AMIGO3 AMN1
AMOT AMOTL1 AMOTL2 AMPD3 AMZ2 ANAPC1 ANAPC10 ANAPC11 ANAPC13 ANAPC15 ANAPC16 ANAPC2 ANAPC5 ANAPC7 ANG ANGEL1 ANGEL2 ANGPTL4 ANGPTL6 ANK2 ANK3 ANKDD1A ANKEF1 ANKH ANKHD1-EIF4EBP3
ANKIB1 ANKLE2 ANKMY1 ANKMY2 ANKRA2 ANKRD11 ANKRD12 ANKRD13B ANKRD13C ANKRD13C-DT ANKRD13D ANKRD17 ANKRD18A ANKRD2 ANKRD22 ANKRD23 ANKRD24 ANKRD26 ANKRD27 ANKRD28 ANKRD29 ANKRD31 ANKRD34A ANKRD36B ANKRD37
ANKRD39 ANKRD40 ANKRD42 ANKRD44 ANKRD46 ANKRD49 ANKRD50 ANKRD52 ANKRD53 ANKRD54 ANKRD6 ANKS3 ANKS6 ANKUB1 ANKZF1 ANLN ANO10 ANO6 ANO8 ANP32B ANP32E ANTXR2 ANXA11 ANXA2 ANXA2R
ANXA3 ANXA4 ANXA5 ANXA6 ANXA7 ANXA9 AOPEP AP1AR AP1B1 AP1G2 AP1M1 AP1S2 AP1S3 AP2A1 AP2B1 AP2S1 AP3B1 AP3D1 AP3M1 AP3M2 AP3S1 AP3S2 AP4B1 AP4M1 AP5M1
AP5S1 AP5Z1 APAF1 APBA1 APBB1 APBB2 APBB3 APC APEH APEX2 APH1A API5 APLN APLP1 APLP2 APMAP APOBEC3C APOBEC3D APOBEC3H APOE APOL2 APOM APOO APP APPBP2
APPL1 APPL2 APRT APTX AQP11 AQP4 AQP5 AQP6 AQR ARAF ARAP1 ARAP2 ARB2A ARC AREG ARF1 ARF3 ARF4 ARF5 ARF6 ARFGAP2 ARFGAP3 ARFGEF1 ARFRP1 ARG2
ARGLU1 ARHGAP12 ARHGAP17 ARHGAP18 ARHGAP19 ARHGAP21 ARHGAP22 ARHGAP24 ARHGAP26 ARHGAP27 ARHGAP29 ARHGAP40 ARHGAP42 ARHGAP44 ARHGAP45 ARHGAP5 ARHGDIA ARHGEF1 ARHGEF11 ARHGEF12 ARHGEF17 ARHGEF19 ARHGEF2 ARHGEF25 ARHGEF26
ARHGEF28 ARHGEF3 ARHGEF37 ARHGEF39 ARHGEF4 ARID1A ARID1B ARID2 ARID3B ARID3C ARID4A ARID4B ARID5A ARID5B ARIH1 ARIH2 ARK2C ARK2N ARL1 ARL10 ARL13B ARL14 ARL14EP ARL14EPL ARL15
ARL2BP ARL4A ARL4C ARL5A ARL5B ARL6 ARL6IP1 ARL6IP5 ARL6IP6 ARMC1 ARMC10 ARMC2 ARMC5 ARMC7 ARMC8 ARMC9 ARMCX5 ARMH1 ARMH3 ARMH4 ARNT ARPC1A ARPC2 ARPC3 ARPC4-TTLL3
ARPC5 ARPC5L ARPIN ARPIN-AP3S2 ARPP19 ARRB2 ARRDC1 ARRDC2 ARRDC3 ARSA ARSG ARSJ ARSK ARTN ARV1 ASAH1 ASAH2B ASAP1 ASB13 ASB16 ASB3 ASB5 ASB6 ASB7 ASB8
ASCC1 ASCC2 ASCC3 ASDURF ASF1A ASF1B ASH1L ASH2L ASIC1 ASL ASMTL ASNS ASNSD1 ASPH ASPHD1 ASPHD2 ASPRV1 ASPSCR1 ASRGL1 ASTE1 ASTL ASTN2 ASXL1 ATAD1 ATAD2
ATAD2B ATAD3A ATAD3B ATAT1 ATE1 ATF1 ATF5 ATF6 ATF7 ATF7-NPFF ATF7IP ATF7IP2 ATG13 ATG14 ATG16L1 ATG16L2 ATG2A ATG3 ATG4B ATG4C ATG5 ATG9A ATG9B ATIC ATL1
ATL2 ATL3 ATM ATMIN ATN1 ATOH8 ATOSA ATOSB ATOX1 ATP10D ATP11A ATP11B ATP13A1 ATP13A2 ATP13A4 ATP1B1 ATP1B3 ATP23 ATP2A2 ATP2B4 ATP2C1 ATP5F1A ATP5F1B ATP5F1D ATP5F1E
ATP5IF1 ATP5MC1 ATP5MC2 ATP5MC3 ATP5MF ATP5MF-PTCD1 ATP5MJ ATP5MK ATP5PF ATP5PO ATP6AP1L ATP6V0A1 ATP6V0A2 ATP6V0B ATP6V0D1 ATP6V0D2 ATP6V0E1 ATP6V0E2 ATP6V1A ATP6V1B2 ATP6V1C1 ATP6V1C2 ATP6V1E1 ATP6V1G1 ATP6V1G2
ATP6V1G2-DDX39B ATP6V1H ATP7B ATP8A1 ATP8B4 ATP9B ATR ATRAID ATRIP ATRN ATXN1 ATXN2 ATXN2L ATXN7 ATXN7L1 ATXN7L3B AUNIP AURKA AURKAIP1 AURKB AVL9 AZI2 AZIN1 AZIN2 B2M
B3GALNT2 B3GALT5 B3GLCT B3GNT5 B4GALNT1 B4GALNT4 B4GALT1 B4GALT2 B4GALT4 B4GALT5 B4GALT7 B4GAT1 B9D1 B9D2 BAALC BABAM2 BACE1 BACH1 BACH2 BAD BAG2 BAG3 BAG4 BAG5 BAG6
BAHCC1 BAIAP2 BAIAP2L2 BAIAP3 BANF1 BANK1 BANP BAP1 BAP18 BARHL1 BATF2 BAX BAZ1A BAZ1B BAZ2A BAZ2B BBIP1 BBOF1 BBS1 BBS10 BBS2 BBS4 BBS7 BBS9 BBX
BCAP29 BCAR1 BCAR3 BCAS2 BCAS3 BCAS4 BCCIP BCKDHB BCKDK BCL11B BCL2 BCL2L12 BCL2L13 BCL3 BCL6B BCL7A BCL7B BCLAF1 BDKRB2 BECN1 BEGAIN BEND3 BEND6 BEST1 BEST3
BET1 BET1L BFAR BFSP1 BGLAP BHLHE40 BHLHE41 BICD2 BICDL1 BIN1 BIN3 BIRC2 BIRC3 BIRC5 BIRC6 BIRC7 BIVM BKGD BLM BLOC1S2 BLOC1S3 BLOC1S4 BLOC1S5 BLOC1S5-TXNDC5 BLOC1S6
BLTP1 BLTP2 BLTP3A BLTP3B BLZF1 BMF BMI1 BMP1 BMP2K BMP8B BMPER BMPR1A BMPR2 BMS1 BMX BNIP1 BNIP2 BNIP3L BNIPL BOC BOD1L1 BOLA1 BOLA3 BORCS5 BORCS7
BORCS7-ASMT BPGM BPHL BPNT1 BPNT2 BPTF BRAP BRAT1 BRCA2 BRCC3 BRD1 BRD10 BRD2 BRD3 BRF1 BRF2 BRICD5 BRINP3 BRIP1 BRIX1 BRK1 BRME1 BRMS1 BRMS1L BROX
BRPF1 BRPF3 BRWD1 BSCL2 BSDC1 BSG BTAF1 BTBD1 BTBD10 BTBD19 BTBD9 BTD BTF3 BTF3L4 BTG1 BTG2 BTK BTN3A2 BUB1 BUB1B BUB3 BUD13 BUD31 BYSL BZW1
BZW2 C10orf90 C11orf24 C11orf52 C11orf65 C11orf71 C11orf98 C12orf42 C12orf57 C12orf60 C12orf76 C14orf132 C14orf93 C15orf40 C15orf61 C16orf46 C16orf95 C17orf113 C17orf75 C18orf21 C18orf32 C19orf12 C19orf25 C19orf44 C19orf47
C19orf53 C19orf73 C1D C1GALT1 C1orf105 C1orf122 C1orf159 C1orf210 C1orf50 C1orf52 C1orf53 C1orf74 C1QBP C1QTNF1 C1QTNF6 C1QTNF9 C1R C1RL C21orf58 C22orf23 C22orf39 C22orf46P C2CD2 C2CD2L C2CD3
C2CD4A C2CD5 C2orf15 C2orf42 C2orf68 C2orf76 C2orf78 C2orf81 C2orf92 C3orf18 C3orf38 C3orf49 C3orf52 C3orf80 C4orf33 C4orf36 C4orf46 C5AR1 C5orf22 C5orf24 C5orf34 C5orf47 C6orf132 C6orf141 C6orf52
C6orf89 C7orf25 C8orf44 C8orf76 C8orf82 C9orf43 C9orf72 C9orf78 C9orf85 CA13 CA2 CAAP1 CAB39 CAB39L CABCOCO1 CABIN1 CABP1 CACFD1 CACHD1 CACNA1C CACNA1G CACNA2D4 CACNB1 CACNB3 CACTIN
CACYBP CAGE1 CALB2 CALCA CALCOCO1 CALCOCO2 CALCRL CALD1 CALHM5 CALM1 CALM2 CALM3 CALU CAMK1 CAMK2D CAMK4 CAMKK1 CAMLG CAMSAP2 CAMTA2 CAND1 CANX CAP1 CAPG CAPN15
CAPN2 CAPN3 CAPN7 CAPNS1 CAPRIN1 CAPRIN2 CAPS2 CAPZA1 CAPZA2 CAPZB CARD10 CARD19 CARD8 CARF CARINH CARMIL1 CARNMT1 CARS1 CARS2 CASC3 CASKIN2 CASP6 CASP7 CASP8 CASP9
CASS4 CASTOR1 CASTOR3P CASZ1 CAT CATSPERD CATSPERG CATSPERQ CAV1 CAV2 CAVIN3 CBFB CBL CBLL1 CBLN3 CBR3 CBR4 CBX2 CBX3 CBX4 CBX5 CBX6 CBX7 CBY1 CC2D1A
CC2D2A CC2D2B CCAR1 CCAR2 CCBE1 CCDC102B CCDC106 CCDC107 CCDC110 CCDC12 CCDC124 CCDC125 CCDC134 CCDC137 CCDC138 CCDC14 CCDC142 CCDC149 CCDC15 CCDC150 CCDC154 CCDC157 CCDC159 CCDC163 CCDC171
CCDC174 CCDC175 CCDC177 CCDC18 CCDC184 CCDC186 CCDC194 CCDC196 CCDC24 CCDC25 CCDC28A-AS1 CCDC30 CCDC32 CCDC34 CCDC38 CCDC43 CCDC47 CCDC51 CCDC57 CCDC59 CCDC6 CCDC61 CCDC63 CCDC66 CCDC68
CCDC69 CCDC7 CCDC77 CCDC82 CCDC83 CCDC85A CCDC85C CCDC87 CCDC88A CCDC88B CCDC88C CCDC90B CCDC93 CCDC97 CCDC9B CCHCR1 CCN2 CCN3 CCN5 CCN6 CCNA2 CCNB1 CCNB2 CCNC CCND1
CCND3 CCNDBP1 CCNE1 CCNE2 CCNG1 CCNH CCNI CCNJL CCNK CCNL1 CCNO CCNP CCNT1 CCNT2 CCNY CCP110 CCPG1 CCR1 CCR10 CCR7 CCSAP CCSER1 CCSER2 CCT3 CCT4
CCT5 CCT6A CCT6B CCT8 CD109 CD163L1 CD164 CD22 CD27 CD274 CD276 CD2AP CD300LG CD320 CD44 CD46 CD47 CD55 CD59 CD68 CD80 CD83 CD8A CD99 CDA
CDADC1 CDAN1 CDC14A CDC14B CDC20 CDC20B CDC25C CDC26 CDC27 CDC37 CDC37L1 CDC42 CDC42BPA CDC42BPB CDC42EP1 CDC42EP3 CDC42EP4 CDC42SE1 CDC42SE2 CDC50A CDC5L CDC6 CDC7 CDC73 CDCA4
CDCA5 CDCA7 CDCA7L CDCA8 CDCP1 CDCP2 CDH1 CDH22 CDH23 CDH24 CDH3 CDHR3 CDIN1 CDK1 CDK10 CDK11A CDK11B CDK12 CDK13 CDK14 CDK17 CDK18 CDK19 CDK2 CDK20
CDK3 CDK4 CDK5 CDK5RAP1 CDK5RAP2 CDK5RAP3 CDKAL1 CDKL1 CDKL2 CDKL3 CDKL4 CDKL5 CDKN1A CDKN1C CDKN2AIP CDKN2B CDKN2C CDKN2D CDNF CDON CDPF1 CDR2 CDS1 CDS2 CDV3
CEACAM1 CEBPG CEBPZOS CELF1 CELSR2 CELSR3 CEMIP CEMIP2 CEMP1 CENATAC CENPA CENPBD1P CENPC CENPF CENPH CENPK CENPL CENPM CENPO CENPP CENPQ CENPS CENPS-CORT CENPT CENPU
CENPV CENPW CENPX CEP104 CEP112 CEP120 CEP126 CEP135 CEP164 CEP170 CEP19 CEP192 CEP20 CEP250 CEP290 CEP295 CEP350 CEP43 CEP44 CEP55 CEP57L1 CEP63 CEP68 CEP70 CEP76
CEP78 CEP83 CEP85 CEP95 CEP97 CEPT1 CERCAM CERS2 CERS5 CERS6 CERT1 CES3 CETN3 CFAP141 CFAP20 CFAP206 CFAP20DC CFAP210 CFAP276 CFAP298 CFAP298-TCP10L CFAP299 CFAP36 CFAP410 CFAP418
CFAP43 CFAP52 CFAP54 CFAP57 CFAP58 CFAP61 CFAP68 CFAP69 CFAP70 CFAP73 CFAP74 CFAP96 CFAP97 CFAP97D1 CFDP1 CFL1 CFLAR CGB7 CGGBP1 CGN CGRRF1 CHAC1 CHAC2 CHAF1A CHAF1B
CHAMP1 CHCHD1 CHCHD10 CHCHD2 CHCHD3 CHCHD4 CHCHD5 CHCHD6 CHCT1 CHD1 CHD1L CHD2 CHD3 CHD7 CHD8 CHD9 CHEK1 CHERP CHIC2 CHID1 CHIT1 CHKA CHKB CHKB-CPT1B CHLSN
CHML CHMP1A CHMP1B CHMP2A CHMP2B CHMP3 CHMP4A CHMP4C CHMP6 CHMP7 CHN1 CHORDC1 CHP1 CHPF CHRAC1 CHRNA7 CHRNE CHST11 CHST12 CHST14 CHST15 CHSY3 CHTF18 CHTF8 CHTOP
CHUK CHURC1 CHURC1-FNTB CIAO1 CIAO2A CIAO3 CIB4 CIBAR1 CILK1 CIMIP2B CIMIP5 CIMIP6 CIP2A CIPC CIRBP CIRSR CISD2 CIT CITED2 CITED4 CIZ1 CKAP2 CKAP2L CKAP4 CKAP5
CKLF CKLF-CMTM1 CKS1B CKS2 CLASP1 CLASP2 CLASRP CLBA1 CLCC1 CLCF1 CLCN2 CLCN3 CLCN5 CLDN1 CLDN12 CLDN16 CLDN23 CLDN4 CLDN7 CLDND2 CLEC16A CLGN CLHC1 CLIC1 CLIC3
CLIC4 CLINT1 CLIP1 CLIP2 CLK1 CLK2 CLK3 CLK4 CLMP CLN3 CLN5 CLN8 CLNS1A CLOCK CLP1 CLPB CLPP CLPTM1 CLPTM1L CLSPN CLSTN1 CLTA CLTB CLTC CLTCL1
CLU CLUL1 CMAS CMBL CMC1 CMIP CMPK2 CMSS1 CMTM3 CMTM4 CMTM6 CMTM8 CMTR2 CNBD2 CNDP2 CNEP1R1 CNGA1 CNGA4 CNGB1 CNIH1 CNKSR3 CNN2 CNNM2 CNNM4 CNOT1
CNOT10 CNOT11 CNOT2 CNOT3 CNOT4 CNOT6L CNOT7 CNOT8 CNOT9 CNP CNPPD1 CNPY1 CNPY2 CNPY3 CNPY4 CNST CNTD1 CNTLN CNTN1 CNTNAP2 CNTRL COA1 COA3 COA4 COA6
COA7 COA8 COASY COBLL1 COCH COG1 COG2 COG3 COG4 COG5 COG6 COG7 COIL COL13A1 COL1A1 COL27A1 COL4A5 COL4A6 COL9A2 COL9A3 COLGALT1 COMMD1 COMMD10 COMMD2 COMMD3
COMMD3-BMI1 COMMD6 COMMD7 COMMD8 COMMD9 COMT COMTD1 COP1 COPB1 COPB2 COPG1 COPG2 COPS2 COPS3 COPS4 COPS5 COPS6 COPS7A COPS7B COPS9 COPZ1 COQ10A COQ10B COQ2 COQ3
COQ4 COQ5 COQ6 COQ7 COQ8A COQ8B CORO1C CORO2A CORO2B CORO6 CORO7 COX10 COX11 COX15 COX16 COX18 COX19 COX20 COX4I1 COX5A COX5B COX6A1 COX6B1 COX6C COX7A2
COX7A2L COX7C COX8A COXFA4 COXFA4L3 CPA4 CPAMD8 CPAP CPD CPE CPEB4 CPED1 CPLANE1 CPLANE2 CPLX2 CPNE3 CPNE7 CPNE8 CPOX CPQ CPS1 CPSF1 CPSF6 CPSF7 CPT2
CPTP CPVL CR2 CRACD CRADD CRAMP1 CRAT CRBN CRCP CREB1 CREB3L1 CREB3L2 CREB3L4 CREB5 CREBL2 CREBZF CREG1 CREG2 CRELD1 CRELD2 CREM CRHR1 CRIPT CRISPLD2 CRK
CRKL CRLF1 CRLF3 CRLS1 CRNKL1 CROT CRTAP CRY2 CRYBG1 CRYBG2 CRYBG3 CRYGC CRYGS CRYL1 CRYM CRYZ CRYZL1 CS CSAD CSDE1 CSE1L CSF3 CSGALNACT2 CSH2 CSHL1
CSK CSMD1 CSNK1A1 CSNK1D CSNK1E CSNK1G1 CSNK1G2 CSNK1G3 CSNK2A1 CSNK2A2 CSNK2B CSPG4 CSPP1 CSRNP2 CSRP1 CSRP2 CST3 CST6 CST9 CSTF1 CSTF2T CSTPP1 CT62 CTBP2 CTBS
CTC1 CTCF CTDNEP1 CTDSP2 CTDSPL CTDSPL2 CTH CTHRC1 CTNNA1 CTNNAL1 CTNNB1 CTNNBIP1 CTNNBL1 CTNS CTPS2 CTR9 CTRL CTSA CTSB CTSH CTSL CTSV CTTN CTTNBP2 CTTNBP2NL
CTU2 CTXN1 CTXN2 CUEDC1 CUEDC2 CUL2 CUL3 CUL4A CUL5 CUL7 CUL9 CUTA CUTC CWC15 CWC22 CWC25 CWF19L1 CWF19L2 CXCL12 CXCL2 CXorf38 CXorf66 CYB561 CYB561A3 CYB561D1
CYB561D2 CYB5B CYB5D2 CYB5R4 CYB5R5 CYBA CYBC1 CYBRD1 CYC1 CYCS CYFIP1 CYLD CYP1A1 CYP1B1 CYP20A1 CYP26B1 CYP27B1 CYP2R1 CYP2S1 CYP2U1 CYP39A1 CYP3A43 CYP4F12 CYP4F3 CYP51A1
CYREN CYSRT1 CYSTM1 CYTH1 CYTH2 CZIB D2HGDH DAAM1 DAB1 DAB2IP DACT1 DAD1 DAG1 DAGLB DALRD3 DAND5 DAP3 DAPK2 DAPK3 DARS1 DAZAP1 DAZAP2 DBF4 DBF4B DBI
DBNDD1 DBNL DBR1 DBT DCAF1 DCAF10 DCAF11 DCAF12 DCAF13 DCAF16 DCAF17 DCAF6 DCAF7 DCAF8 DCAKD DCBLD2 DCLK2 DCLRE1A DCLRE1B DCLRE1C DCP1A DCP1B DCP2 DCPH1 DCPS
DCTN1 DCTN4 DCTN5 DCTN6 DCUN1D3 DCUN1D4 DCUN1D5 DCXR DDAH1 DDB1 DDB2 DDHD2 DDI2 DDIAS DDIT3 DDIT4 DDN DDR1 DDRGK1 DDX1 DDX10 DDX11 DDX18 DDX19A DDX19B
DDX21 DDX23 DDX25 DDX27 DDX31 DDX39A DDX41 DDX42 DDX46 DDX49 DDX5 DDX50 DDX52 DDX55 DDX56 DDX59 DDX6 DDX60 DDX60L DECR1 DEDD DEF6 DEF8 DEFB135 DEGS1
DELE1 DENND10 DENND1B DENND1C DENND2B DENND2C DENND2D DENND3 DENND4A DENND4B DENND5B DENND6A DENR DEPDC1 DEPDC1B DEPDC5 DEPDC7 DEPP1 DERA DERL1 DERL2 DERPC DET1 DEXI DFFA
DFFB DGAT1 DGAT2 DGCR6L DGCR8 DGKA DGKE DGKG DGKH DGKZ DGLUCY DGUOK DHCR24 DHDDS DHDH DHFR DHFR2 DHODH DHPS DHRS1 DHRS12 DHRS13 DHRS7 DHRS7B DHRS9
DHTKD1 DHX16 DHX30 DHX33 DHX35 DHX37 DHX38 DHX40 DHX57 DHX58 DHX8 DHX9 DIABLO DIAPH1 DIAPH3 DIDO1 DIMT1 DIO1 DIP2A DIP2B DIP2C DIPK2A DIS3 DIS3L DIS3L2
DISC1 DISP3 DIXDC1 DKK1 DLAT DLD DLEU1 DLG2 DLG5 DLGAP4 DLGAP5 DLL1 DLL4 DLST DLX1 DLX2 DLX4 DMAC2 DMAC2L DMAP1 DMC1 DMGDH DMKN DMPK DMTF1
DMTN DMWD DMXL1 DNA2 DNAAF1 DNAAF10 DNAAF11 DNAAF19 DNAAF3 DNAAF4 DNAAF9 DNAH12 DNAH14 DNAH17 DNAH2 DNAH6 DNAH7 DNAI1 DNAI3 DNAI4 DNAI7 DNAJA1 DNAJA2 DNAJA3 DNAJB1
DNAJB11 DNAJB13 DNAJB14 DNAJB2 DNAJB4 DNAJB9 DNAJC1 DNAJC10 DNAJC11 DNAJC13 DNAJC14 DNAJC16 DNAJC17 DNAJC18 DNAJC19 DNAJC2 DNAJC24 DNAJC25 DNAJC25-GNG10 DNAJC27 DNAJC28 DNAJC3 DNAJC4 DNAJC5 DNAJC9
DNAL1 DNAL4 DNASE1 DNASE2 DNER DNM1 DNM1L DNM2 DNM3 DNMBP DNMT1 DNMT3A DNPEP DNPH1 DNTTIP1 DNTTIP2 DOC2A DOC2B DOCK5 DOCK6 DOCK7 DOCK9 DOHH DOK1 DOLK
DONSON DOP1A DOP1B DPAGT1 DPF2 DPF3 DPH3 DPH5 DPH7 DPM2 DPP3 DPP8 DPP9 DPY19L1 DPY19L3 DPY19L4 DPY30 DPYD DPYSL2 DPYSL3 DR1 DRAM1 DRAM2 DRC10 DRC12
DRC3 DRC8 DRC9 DRD1 DRD3 DRG1 DRG2 DROSHA DSC2 DSCAML1 DSCC1 DSE DSN1 DSP DST DSTN DSTYK DTD1 DTD2 DTL DTWD1 DTWD2 DTX3L DTX4 DUS1L
DUS3L DUS4L DUSP1 DUSP11 DUSP12 DUSP13B DUSP14 DUSP16 DUSP18 DUSP19 DUSP23 DUSP3 DUSP4 DUSP5 DUSP6 DUSP7 DUT DXO DYM DYNC1H1 DYNC1I2 DYNC1LI1 DYNC1LI2 DYNC2I2 DYNC2LI1
DYNLL1 DYNLL2 DYNLRB1 DYNLRB2 DYNLT2 DYNLT2B DYNLT3 DYRK2 DYRK3 DYRK4 DZANK1 DZIP1L DZIP3 E2F2 E2F3 E2F4 E2F6 E2F7 E4F1 EAF1 EAF2 EAPP EARS2 EBAG9 EBF2
EBI3 EBNA1BP2 EBPL ECD ECE1 ECE2 ECH1 ECHDC1 ECHDC2 ECHDC3 ECI1 ECPAS ECSIT EDAR EDC4 EDEM2 EDEM3 EDF1 EDN1 EDRF1 EEA1 EED EEF1A1 EEF1A2 EEF1AKMT1
EEF1AKMT4 EEF1AKMT4-ECE2 EEF1D EEF2 EEF2K EEIG1 EEIG2 EEPD1 EFCAB10 EFCAB11 EFCAB14 EFCAB6 EFCAB7 EFHB EFHC1 EFHD1 EFL1 EFNA1 EFNA5 EFR3A EFTUD2 EGLN2 EGLN3 EGR1 EHBP1
EHBP1L1 EHD1 EHD2 EHD4 EHF EHHADH EHMT1 EI24 EID1 EID2B EIF1 EIF1AD EIF1B EIF2A EIF2AK1 EIF2AK2 EIF2AK3 EIF2AK4 EIF2B1 EIF2B2 EIF2B3 EIF2B4 EIF2B5 EIF2D EIF2S2
EIF3A EIF3B EIF3D EIF3E EIF3F EIF3G EIF3H EIF3I EIF3J EIF3K EIF3M EIF4A1 EIF4A2 EIF4A3 EIF4B EIF4E EIF4E2 EIF4E3 EIF4EBP2 EIF4ENIF1 EIF4G2 EIF4G3 EIF5A EIF5B EIPR1
ELAC1 ELAC2 ELAPOR1 ELAPOR2 ELAVL1 ELAVL3 ELF2 ELF3 ELK4 ELL ELL2 ELL3 ELMO1 ELMO3 ELMOD2 ELMOD3 ELN ELOA ELOB ELOF1 ELOVL3 ELOVL7 ELP2 ELP3 ELP4
ELP5 ELP6 EMC2 EMC3 EMC6 EMC7 EMC8 EMC9 EME1 EMG1 EML1 EML2 EML3 EML4 EML5 EMP3 EMSY ENAH ENC1 ENDOG ENDOV ENGASE ENHO ENKD1 ENKUR
ENO3 ENO4 ENOX1 ENPP1 ENPP3 ENPP5 ENSA ENTPD2 ENTPD4 ENTPD5 ENTPD6 ENTPD7 ENTR1 ENTREP1 ENTREP3 ENY2 EOGT EOMES EP300 EP400P1 EPB41 EPB41L2 EPB41L4A EPB41L4B EPB41L5
EPC1 EPC2 EPDR1 EPG5 EPHA2 EPHA6 EPHB1 EPHB3 EPHB4 EPHB6 EPHX1 EPHX2 EPHX4 EPM2AIP1 EPN2 EPN3 EPOR EPRS1 EPS15L1 EPS8 EPS8L1 EPSTI1 ERAL1 ERAP1 ERAP2
ERAS ERBB2 ERBB3 ERBIN ERC1 ERCC1 ERCC4 ERCC5 ERCC6 ERCC6L2 ERCC8 EREG ERF ERG28 ERGIC1 ERGIC3 ERH ERI1 ERI2 ERICH5 ERLEC1 ERLIN1 ERLIN2 ERMAP ERMARD
ERMN ERMP1 ERP29 ERP44 ERRFI1 ERVK3-1 ESAM ESD ESF1 ESPL1 ESPNL ESR2 ESRP1 ESRP2 ESRRB ESS2 ESYT1 ESYT2 ETAA1 ETFA ETFBKMT ETFDH ETNK1 ETS1 ETS2
ETV3 ETV4 ETV5 ETV6 EVC2 EVI5 EVL EXD1 EXD2 EXO1 EXO5 EXOC2 EXOC3L1 EXOC5 EXOC6B EXOC8 EXOG EXOSC10 EXOSC3 EXOSC6 EXOSC7 EXOSC9 EXT1 EXT2 EXTL2
EXTL3 EYA3 EZH1 EZR F11R F12 F2RL1 F5 F8 FA2H FAABTP FAAH2 FAAP100 FAAP20 FADD FADS1 FADS2 FADS6 FAF1 FAF2 FAIM FAM110A FAM111A FAM111B FAM114A1
FAM117A FAM117B FAM120AOS FAM120B FAM120C FAM131A FAM133B FAM149B1 FAM151B FAM161B FAM162A FAM167A FAM168A FAM168B FAM171A2 FAM174A FAM174B FAM174C FAM177A1 FAM177B FAM187A FAM193A FAM199X FAM204A FAM217B
FAM218A FAM219A FAM219B FAM220A FAM222A FAM222B FAM227A FAM227B FAM228B FAM229A FAM229B FAM241B FAM24B FAM32A FAM3C FAM43A FAM47E FAM50A FAM53B FAM53C FAM76A FAM76B FAM81A FAM86C1P FAN1
FANCA FANCC FANCD2 FANCG FANCI FANCL FANCM FAR1 FAR2 FARP1 FARP2 FARS2 FAS FASN FASTKD1 FASTKD2 FASTKD4 FASTKD5 FAU FAXC FAXDC2 FBF1 FBRS FBXL12 FBXL13
FBXL15 FBXL16 FBXL17 FBXL18 FBXL19 FBXL2 FBXL22 FBXL4 FBXL5 FBXL8 FBXO15 FBXO16 FBXO21 FBXO22 FBXO28 FBXO3 FBXO30 FBXO31 FBXO32 FBXO34 FBXO36 FBXO38 FBXO4 FBXO41 FBXO42
FBXO45 FBXO5 FBXO6 FBXO7 FBXO8 FBXW11 FBXW2 FBXW4 FBXW7 FBXW8 FBXW9 FCER1G FCHO2 FCHSD1 FCMR FCSK FDPS FDX2 FDXACB1 FDXR FECH FEM1A FEM1B FEN1 FER
FERMT1 FERMT2 FGD4 FGD6 FGF1 FGF18 FGF19 FGF22 FGF9 FGFBP2 FGFBP3 FGFR1 FGFR1OP2 FGFR2 FGFR4 FGGY FH FHAD1 FHDC1 FHIP1A FHIP1B FHIP2A FHIT FHL2 FHOD1
FHOD3 FIG4 FIP1L1 FIRRM FIS1 FITM2 FJX1 FKBP10 FKBP14 FKBP15 FKBP1A FKBP3 FKBP4 FKBP7 FKBP8 FKBP9 FKRP FKTN FLCN FLII FLOT2 FLRT3 FLT3 FLT3LG FLVCR1
FLVCR2 FLYWCH1 FLYWCH2 FMC1 FMO4 FMO5 FN3K FN3KRP FNBP4 FNDC1 FNDC3B FNDC5 FNIP1 FNIP2 FNTB FOLR1 FOLR3 FOS FOSL1 FOXA1 FOXA3 FOXC1 FOXD1 FOXF1 FOXH1
FOXJ1 FOXJ3 FOXK2 FOXL1 FOXM1 FOXN3 FOXO1 FOXO4 FOXP2 FOXP4 FOXRED1 FPGS FPGT FPR1 FPR2 FRA10AC1 FRAT1 FRAT2 FRG1 FRMD3 FRMD5 FRMD6 FRMPD1 FRRS1 FRS2
FRS3 FRY FRYL FSAF1 FSBP FSCN1 FSD1L FSIP1 FST FSTL3 FTCD FTCDNL1 FTSJ3 FUBP1 FUBP3 FUCA1 FUCA2 FUNDC1 FUNDC2 FURIN FUS FUT4 FUT8 FUZ FXN
FXR1 FXR2 FXYD2 FXYD5 FXYD6 FXYD7 FYCO1 FYN FYRD1 FYTTD1 FZD1 FZD2 FZD3 FZD4 FZD5 FZD6 FZD7 FZD8 G2E3 G3BP1 G3BP2 G6PC3 G6PD GAA GAB1
GABPA GABPB1 GABPB2 GABRQ GAD1 GADD45A GADD45B GADL1 GAK GAL GALE GALK1 GALK2 GALM GALNS GALNT11 GALNT12 GALNT14 GALNT9 GALR2 GALT GAN GANAB GANC GAPVD1
GAR1 GAREM1 GARIN5A GARNL3 GARS1 GAS1 GAS2 GAS2L3 GAS7 GASK1B GATA2 GATA3 GATA6 GATAD2A GATAD2B GATB GATC GATD1 GATM GBA1 GBE1 GBX1 GCA GCAT GCC2
GCFC2 GCGR GCH1 GCLC GCLM GCN1 GCNT1 GCNT2 GCNT3 GCSH GDAP1 GDAP2 GDE1 GDF11 GDF15 GDF5 GDF9 GDI1 GDPD1 GDPGP1 GEM GEMIN2 GEMIN5 GEMIN6 GEMIN7
GEN1 GET1 GET4 GFI1B GFM1 GFM2 GFOD1 GFOD2 GFPT1 GFPT2 GFRA2 GFUS GFY GGA1 GGA2 GGA3 GGACT GGCT GGCX GGH GGNBP2 GGPS1 GH1 GH2 GHDC
GHRHR GID8 GIGYF2 GIN1 GINS3 GINS4 GIPC2 GIPR GIT1 GJC3 GK5 GLB1 GLB1L GLCE GLE1 GLG1 GLI1 GLI2 GLIPR1L1 GLIPR1L2 GLIPR2 GLO1 GLOD4 GLRA3 GLRX
GLRX2 GLRX3 GLRX5 GLS GLS2 GLT8D1 GLT8D2 GLTPD2 GLUD1 GLUL GMCL1 GMDS GMEB2 GMFB GMNC GMNN GMPPA GMPR GMPR2 GMPS GNA11 GNA12 GNA13 GNAI2 GNAI3
GNAL GNAQ GNAS GNAT1 GNB1L GNB5 GNE GNG12 GNL3 GNL3L GNPAT GNPDA1 GNPDA2 GNPNAT1 GNPTAB GNRH1 GNRH2 GNS GOLGA1 GOLGA4 GOLGA6A GOLGA7 GOLGB1 GOLIM4 GOLM1
